mrp3
Homo sapiens, Harmonizome dataset GeneRIF Biological Term Annotations

Set type: biological term
Association: gene-biological term associations from literature-supported statements describing functions of genes
Measurement: association by literature curation

Genes (14):
ABCB1 ABCC5 ABCC1 RARA ABCC3 ITGB1 NFE2L2 VDR SP1 RXRA ABCG2 ABCC2 TNFSF10 ABCC4
